lymphedema
Xenopus laevis, Alliance of Genome Resources disease annotations

A lymphatic system disease that is characterized by the abnormal accumulation of lymph fluid in the body's tissues, leading to swelling.

Identifier: DOID:4977
Synonyms: early onset lymphedema; lymphatic edema; lymphedemas; lymphoedema; Nonne Milroy disease; Nonne Milroy lymphedema
Parent terms: is a lymphatic system disease
Child terms with annotated genes: yellow nail syndrome (2); hereditary lymphedema (20); microcephaly with or without chorioretinopathy, lymphedema, or mental retardation (2); Hennekam syndrome (6); ectodermal dysplasia and immunodeficiency 1 (1); hypotrichosis-lymphedema-telangiectasia syndrome (2); lymphedema-distichiasis syndrome (2)
Evidence codes: IEA electronic annotation

Associated genes (8):
- acta2.L (actin alpha 2, smooth muscle L homeolog): marker via orthology, IEA based on ACTA2 (Hsa)
- acta2.S (actin alpha 2, smooth muscle S homeolog): marker via orthology, IEA based on ACTA2 (Hsa)
- foxc2.L (forkhead box C2 L homeolog): implicated via orthology, IEA based on FOXC2 (Hsa)
- foxc2.S (forkhead box C2 S homeolog): implicated via orthology, IEA based on FOXC2 (Hsa)
- gjc2.L (gap junction protein gamma 2 L homeolog): implicated via orthology, IEA based on GJC2 (Hsa)
- gjc2.S (gap junction protein gamma 2 S homeolog): implicated via orthology, IEA based on GJC2 (Hsa)
- ptpn14.L (protein tyrosine phosphatase, non-receptor type 14 L homeolog): implicated via orthology, IEA based on PTPN14 (Hsa)
- ptpn14.S (protein tyrosine phosphatase, non-receptor type 14 S homeolog): implicated via orthology, IEA based on PTPN14 (Hsa)

Further genes annotated to more specific terms (29):
- piezo1.L (piezo-type mechanosensitive ion channel component 1 L homeolog)
- ephb4.S (EPH receptor B4 S homeolog)
- flt4.L (fms related tyrosine kinase 4 L homeolog)
- sox18.S (SRY-box 18 S homeolog)
- mdfic.S (MyoD family inhibitor domain containing S homeolog)
- thsd1.L (thrombospondin type 1 domain containing 1 L homeolog)
- erg.S (v-ets avian erythroblastosis virus E26 oncogene homolog S homeolog)
- calcrl.L (calcitonin receptor like receptor L homeolog)
- piezo1.S (piezo-type mechanosensitive ion channel component 1 S homeolog)
- kif11.L (kinesin family member 11 L homeolog)
- tie1.L (tyrosine kinase with immunoglobulin like and EGF like domains 1 L homeolog)
- fat4.S (FAT atypical cadherin 4 S homeolog)
- flt4.S (fms related tyrosine kinase 4 S homeolog)
- tie1.S (tyrosine kinase with immunoglobulin like and EGF like domains 1 S homeolog)
- ccbe1.L (collagen and calcium binding EGF domains 1 L homeolog)
- kif11.S (kinesin family member 11 S homeolog)
- adamts3.L (ADAM metallopeptidase with thrombospondin type 1 motif 3 L homeolog)
- celsr1.L (cadherin EGF LAG seven-pass G-type receptor 1 L homeolog)
- mdfic.L (MyoD family inhibitor domain containing L homeolog)
- ephb4.L (EPH receptor B4 L homeolog)
- ikbkg.L (inhibitor of nuclear factor kappa B kinase subunit gamma L homeolog)
- vegfc.S (vascular endothelial growth factor C S homeolog)
- vegfc.L (vascular endothelial growth factor C L homeolog)
- fat4.L (FAT atypical cadherin 4 L homeolog)
- adamts3.S (ADAM metallopeptidase with thrombospondin type 1 motif 3 S homeolog)
- ccbe1.S (collagen and calcium binding EGF domains 1 S homeolog)
- erg.L (v-ets avian erythroblastosis virus E26 oncogene homolog L homeolog)
- sox18.L (SRY-box 18 L homeolog)
- celsr1.S (cadherin EGF LAG seven-pass G-type receptor 1 S homeolog)
